Lack of pupillary response to hydroxyamphetamine
Homo sapiens, Human Phenotype Ontology gene annotations

4-hydroxyamphetamine is used in eye drops to dilate the pupil, e.g.., to induce mydriasis for fundus examinations. This term refers to a lack of response of the pupil to topical application of 4-hydroxyamphetamine.

Identifier: HP:6000994
Parent terms: is a Abnormal pupillary function

Genes with this phenotype in their diseases (1):
- DBH (dopamine beta-hydroxylase): orthostatic hypotension 1 (OMIM:223360)
